# response to cyclosporin A

Organism: Rattus norvegicus
Source: Gene Ontology annotations
Aspect: biological process
Evidence codes: IEP expression pattern; ISO sequence orthology

Any process that results in a change in state or activity of a cell or an organism (in terms of movement, secretion, enzyme production, gene expression, etc.) as a result of a cyclosporin A stimulus.

Genes annotated directly (4):
- Mrgprx3 (MAS related GPR family member X3): acts upstream of or within, ISO
- Abcb1a (ATP binding cassette subfamily B member 1A): involved in, IEP PMID:24914722
- Ccl2 (C-C motif chemokine ligand 2): involved in, IEP PMID:15059785
- Blvra (biliverdin reductase A): acts upstream of or within, ISO

Identifier: GO:1905237
Synonyms: response to cyclophilin
Parent terms: is a response to nitrogen compound; is a response to oxygen-containing compound
